Organism: Caenorhabditis elegans
Source: Gene Ontology annotations
Aspect: biological process
Evidence codes: IEA electronic annotation; IGI genetic interaction; IMP mutant phenotype

Genes annotated directly (7):
- atx-2 (Ataxin-2 homolog;Sm domain-containing protein): involved in, IGI with tbg-1 PMID:27689799; IGI with zyg-1 PMID:27689799; IMP PMID:27689799
- gcy-18 (Receptor-type guanylate cyclase gcy-18): involved in, IGI with gcy-23 (occurs in AFD) PMID:21315599; IMP (occurs in AFD) PMID:21315599; IEA
- gcy-23 (Receptor-type guanylate cyclase gcy-23): involved in, IGI with gcy-18 (occurs in AFD) PMID:21315599; IMP (occurs in AFD) PMID:21315599; IEA
- gcy-8 (Receptor-type guanylate cyclase gcy-8): involved in, IMP (occurs in AFD) PMID:21315599
- sel-12 (Presenilin sel-12): involved in, IMP PMID:10917532
- tbg-1 (Tubulin gamma chain): involved in, IGI with UniProtKB:G5ED29 PMID:27689799
- zyg-1 (putative serine/threonine-protein kinase zyg-1): involved in, IGI with UniProtKB:G5ED29 PMID:27689799

Further genes annotated to more specific terms (2):
glr-3 goa-1

GO term: detection of temperature stimulus
The series of events in which a temperature stimulus (hot or cold) is received and converted into a molecular signal.
Identifier: GO:0016048
Synonyms: detection of temperature; detection of thermal stimulus
Parent terms: is a response to temperature stimulus; is a detection of external stimulus; is a detection of abiotic stimulus
Child terms with annotated genes: detection of temperature stimulus involved in sensory perception (2)
